# Amelia involving the upper limbs

Organism: Homo sapiens
Source: Human Phenotype Ontology gene annotations

Amelia of one or both upper limbs.

Genes with this phenotype in their diseases (4):
- TBX4 (T-box transcription factor 4): Tetraamelia-multiple malformations syndrome (ORPHA:3301, frequent)
- TBX5 (T-box transcription factor 5): Holt-Oram syndrome (OMIM:142900, 1/151)
- RSPO2 (R-spondin 2): Tetraamelia-multiple malformations syndrome (ORPHA:3301, frequent)
- WNT3 (Wnt family member 3): Tetraamelia-multiple malformations syndrome (ORPHA:3301, frequent)

Identifier: HP:0009812
Parent terms: is a Aplasia/hypoplasia involving bones of the upper limbs; is a Amelia; is a Transverse terminal upper limb defect
